Organism: Mus musculus
Source: MSigDB 2026.2.Mm, Mammalian Phenotype Ontology

Members (273):
1700016L21Rik, Abcc8, Abhd6, Ace, Adipoq, Adra1b, Afmid, Ahcyl1, Aire, Akap5, Aldh1b1, Alx3, Ank2, Anxa7, Aqp12, Aqp7, Arfgef3, Atf4, Atxn2, B2m, Bad, Bhlha15, Bmal1, C1qtnf5, C1qtnf9,
Cacna1c, Cacna1d, Cacna1e, Cadm1, Cadps2, Capn10, Cartpt, Ccdc80, Cck, Cckar, Ccpg1, Cd36, Cd38, Cdkal1, Ceacam2, Cel, Cftr, Chgb, Chrm3, Ciita, Cisd2, Clock, Col5a3, Cpa1, Ctla4,
Ctrb1, Ctrc, Ctrl, Ctsb, Ctsl, Ctss, Cuzd1, Cyb5r4, Dach1, Dbh, Ddit4l, Dhtkd1, Dpp4, E2f1, Eif2ak3, Eif2s1, Ero1b, Esr2, F2rl1, Fam3b, Fcgr2b, Fem1b, Ffar1, Ffar4, Fkbp1b,
Flicr, Foxa1, Fut1, Gad2, Gal, Gast, Gcgr, Gck, Gem, Ghrl, Gipr, Gjd2, Glis3, Gnao1, Gpd2, Gper1, Gpr142, Gpr27, Gpr68, H2-Ab1, Hadh, Hhip, Hint2, Hipk3, Hmga1,
Hnf1a, Hnf1b, Homer1, Homer2, Hprt1, Icos, Ifng, Ift88, Ighm, Il1rl1, Il2, Il4, Il6, Ilrun, Ins2, Insm1, Insr, Irak3, Irs1, Irs2, Isl1, Itpr1, Kcnb1, Kcnh6, Kcnj11,
Kcnk16, Kl, Kmt2b, Lat, Lep, Lepr, Lpin1, Lpo, Lrp5, Mafa, Manf, Map3k14, Mapk13, Mapk14, Mapk8, Mbd2, Melk, Men1, Mertk, Mir184, Mir216a, Mir216b, Mir217, Mir375, Mnx1,
Mpc2, Mpg, Mtus1, Myd88, Myrip, Myt1, Nampt, Neurod1, Nkx2-2, Nkx6-1, Nlrp1a, Nnat, Nnt, Nos2, Oprm1, Or12d17, P2ry14, Pask, Paupar, Pax4, Pax6, Pbx1, Pcsk1, Pcsk2, Pdcd1lg2,
Pde3b, Pdx1, Pdzd2, Pfkm, Pgr, Phpt1, Pik3cb, Pik3r1, Pla2g4a, Ppia, Ppm1d, Prf1, Prkaa2, Prkag2, Prkcd, Prlr, Prss3b, Ptgs2, Ptprn, Pttg1, Pzp, Rab37, Rai1, Rapgef3, Rapgef4,
Rarres2, Rbm4, Reg1, Rims2, Ripk3, Ripply3, Rnf213, Rph3al, Rpl13a, Rps6, Rps6kb1, Rragc, Samd4, Scg3, Sec16a, Sec23b, Sec61a1, Sell, Serpini2, Sertad1, Sgms1, Sgpp2, Sidt2, Sirt1, Slc26a6,
Slc2a4, Slc30a8, Slc39a5, Slc39a8, Slc8a1, Slc9b2, Smad3, Snap25, Socs1, Sox4, Sphkap, Spink1, Spop, Sstr5, Stat4, Stxbp3, Sycn, Sytl1, Sytl4, Tcirg1, Tgfb1, Tgfbi, Thbs1, Thra, Tlr2,
Tlr3, Tlr5, Tlr7, Tnfrsf1b, Tnfrsf9, Top3b, Tpcn2, Trex1, Trh, Trib3, Ttc39aos1, Ubr1, Ucn3, Unc13a, Unc93b1, Uox, Upk1a, Vamp4, Vamp8, Wdr13, Wfs1, Zfp14, Zmym2

Gene list: MP_ABNORMAL_PANCREAS_PHYSIOLOGY
any functional anomaly of the organ that secretes pancreatic juice into the duodenum and secretes glucagon and insulin into the bloodstream
Exact source: MP:0002693
